Organism: Homo sapiens
Source: ChEA3, ARCHS4 co-expression library
Content: the 300 genes whose expression follows the factor's most closely across public RNA-seq samples

Co-expressed genes (300):
PLD4, IRF7, WDFY4, MPEG1, LILRA4, CD74, NAPSB, SLC25A47P1, TIFAB, HLA-DQB1, HLA-DRB1, CLEC4C, HLA-DPB1, HLA-DMB, BLNK, HLA-DPA1, IL3RA, CIITA, HLA-DRA, SYK, DERL3, UNC93B1, MX1, FGD2, CARD11,
SLC15A4, SAMD9L, CYB561A3, LGALS9, RNASE6, NIBAN3, RUBCNL, IRF5, HLA-DMA, PARVG, DOCK2, BTK, LYN, BLK, OAS2, FCRLA, MAPKAPK2, HLA-DRB3, MAN2B1, LCP1, TLR9, CCDC50, TRAF1, HLA-DOA, SPIB,
PLAC8, SCT, PLEK, CD37, LILRB4, PTPN6, CYBA, CD79A, BMF, CD22, LILRB1, MYO1G, DUSP5, PIK3AP1, NCKAP1L, FNBP1, STAT6, LAPTM5, NRROS, MICAL1, TTC7A, NFKB2, PTK2B, LSP1, HCLS1,
CD4, RAPGEF1, CD40, IRF4, CD80, LY86, IL10RA, PARP10, CD19, CYTH4, ARHGAP4, CD180, RUNX2, HVCN1, LY75, FCER2, CD53, PRKCD, CD86, MEF2D, ADCY7, MYO9B, SEL1L3, DOCK8, CNPY3,
IL4R, CD83, CSK, FMNL3, MCOLN2, ARHGAP30, ARHGAP27, INPP5D, SLAMF7, RELT, LAT2, TAP1, PIK3CG, SASH3, RFTN1, TNFSF13, RPS6KA4, TFEB, PPP1R16B, CCDC88B, TYK2, MS4A1, CYTH1, TAP2, BCL2,
KLF13, NFKBIE, CLECL1, TCL1A, PIK3R5, TRIM22, SAMHD1, ICOSLG, MAP4K1, TFEC, LAIR1, PIK3CD, GMIP, RCSD1, CYBB, MS4A6A, SLC15A3, HLA-DQA1, DBNL, IKZF1, PLEKHO1, PTPRE, THEMIS2, PLCB2, EMILIN2,
LAP3, SH2B3, IFNLR1, GRK2, MX2, RNF213, SMPD3, CORO1A, RPS6KA1, HLA-DOB, CTSZ, TTC24, SEMA7A, FERMT3, CLEC17A, TNFSF9, HLA-DRB4, GRB2, CPVL, DOCK10, ELF4, FCER1G, NCF1C, TNIP1, RNASET2,
ZFAT, GPR132, IFI16, CD38, TNFRSF14, CCR2, PPP6R1, MAP3K8, FCGRT, CSF2RB, P2RY6, GRN, P2RY14, ARHGAP45, PAX5, RAC2, PSD4, TNFRSF1B, STK10, SRGN, UGCG, APBB1IP, DENND4B, ADA2, AIF1,
NAGA, SEMA4A, AKNA, CMKLR1, FMNL1, SFMBT2, CTSS, PPP1R9B, GPR183, TRIM25, GNA15, MDFIC, SH3TC1, CD48, CD68, RASSF2, VAMP8, ITGB2, UBE2J1, SWAP70, EPSTI1, GGA2, TCIRG1, LTK, TYROBP,
STAT1, SP110, IRAG2, HCK, IFI44L, TAMALIN, CCR5, PIM3, CCDC69, TNF, ALOX5, SPN, IFIH1, EDEM1, FCHSD2, ZBTB32, FCGR2B, HLA-DRB5, CBFA2T3, VAV1, CARMIL2, CD274, MOB3A, TLR7, ACTR2,
ZNRF2, JAK2, STAT5A, HLA-A, PLEKHA2, HLA-DQA2, ADPGK, RELB, STAT2, SH3KBP1, SYNGR2, SMAP2, CSF1R, PARP14, SH3BP1, KLHL6, TYMP, LILRB2, CRTC2, RNF19B, CLASRP, PDE7A, PTPN1, WDR81, SPNS3,
SIPA1, FCRL1, IFI30, LCP2, RASSF5, ARHGAP17, MRTFA, MKNK2, ADPRH, OAS1, MGAT1, CTSC, TRPM2, MCL1, ARHGEF1, MBD2, STX11, GPX1, PNOC, MYD88, RUBCN, RUFY4, FES, DCANP1, RIN3

Transcription factor: IRF8 (interferon regulatory factor 8)
